forelimb digit 4 epidermis
Mus musculus, Alliance of Genome Resources curated wild-type expression

Identifier: EMAPA:18084
Parent terms: part of forelimb digit 4 skin; part of forelimb digit epidermis
Aspect: anatomical structure

Genes expressed here (1):
- Daam2 (dishevelled associated activator of morphogenesis 2): (TS22, RNA in situ) PMID:15533824
